Organism: Homo sapiens
Source: Harmonizome dataset GO Biological Process Annotations 2025
Set type: biological process
Association: gene-biological process associations from curated gene annotations
Measurement: association by literature curation

Genes (33):
CEBPA RBP4 WT1 DNAAF1 BMP4 BASP1 DISP1 SMCHD1 CHI3L1 BAG6 PROX1 CCDC40 FGF7 WNT7B ZIC3 NKX2-1 TCF21 CHD7 NPHP3 ITGA3 CCDC39 ABCA3 MSX1 SHH VEGFA
FOXF1 SPEF2 LOXL3 PDPN PHOX2B FGFR2 STRA6 GLI2

Gene list: respiratory system development
The progression of the respiratory system over time from its formation to its mature structure. The respiratory system carries out respiratory gaseous exchange. (Gene Ontology, GO_0060541)
Link: http://amigo.geneontology.org/amigo/term/GO:0060541
